methylarsonate reductase activity
Xenopus tropicalis, Gene Ontology annotations

Catalysis of the reaction: 2 glutathione + H+ + methylarsonate = glutathione disulfide + H2O + methylarsonous acid.

Identifier: GO:0050610
Parent terms: is a oxidoreductase activity, acting on phosphorus or arsenic in donors, disulfide as acceptor
Aspect: molecular function
Evidence codes: IEA electronic annotation

Genes annotated directly (3):
- gsto1 (glutathione S-transferase omega 1): enables, IEA
- gsto2 (glutathione S-transferase omega 2): enables, IEA
- LOC100498331 (glutathione S-transferase omega-1): enables, IEA
